# hsa-miR-615-5p

Organism: Homo sapiens
Source: Harmonizome dataset TargetScan Predicted Nonconserved microRNA Targets
Set type: microRNA
Association: target gene-microRNA associations predicted using nonconserved miRNA seed sequences
Measurement: association by computational motif search

Genes (363):
FCAMR, FN1, TACR3, RPL17-C18orf32, NTF4, ACP4, MYEF2, CLDN8, LY9, C18orf32, TREM1, MPP1, DUXA, ZNF585A, ADAMTS14, LOC200726, NCAM1, ZSCAN12, MGAM, DRC11, LILRB1, RTP1, TMIGD2, PXT1, ABCF3,
LAMC2, AMH, LILRB4, MYO1F, CORO6, FSCB, GPAA1, ZNF518B, SNAI1, HRCT1, TAMALIN, HK2, OLFML1, NAGS, DLX3, PLTP, LPAR1, ABI3, MAZ, IRF4, RALGPS1, DNAJC5, GATA3, TMOD2, NKD1,
ZNF561, MKRN1, CDC42EP2, MEIS3, ARID5B, ZFP36, LTB4R, FAM174B, LIG1, VILL, TRIM26, HAO2, ADAMTS8, CD300LF, IGHMBP2, BLOC1S4, DCAF15, TRIM50, CCDC24, GRN, RNF43, PKNOX2, CLIP3, HOXC5, PLEKHB1,
CCNP, FBLN1, SLC39A2, KLHL17, FURIN, HSPA12B, GLIS3, GREB1, FADS2, TNIP1, SH3GL1, PRR34, MED22, MAPRE3, GLYCTK, LTB, APOL4, IL27RA, CELSR3, NUDT14, FZR1, ZFX, TAPBP, ARHGEF19, TICAM1,
ITGA7, SLC6A17, HSPBP1, THNSL2, TXN2, FYCO1, FBF1, SGSM3, TMEM38A, TARS2, SLC35C1, CSRP1, CD5, TMEM252, RGS4, PEX5, LY6G5C, RHOB, CDH22, LRP1B, DGCR6, GRIN2C, FAM228A, C12orf76, COMMD9,
ATG16L1, EHD2, ARHGAP10, DGCR6L, GDAP2, CTU1, PDZD4, HOXA7, TNFSF13, THRA, BATF, KCTD12, SPSB1, BHLHE40, SERPINA9, BMP1, AJUBA, SCAND1, BCAR1, ZDHHC8, TMEM120B, SSH2, B4GALNT3, TMEM242, TNFSF12-TNFSF13,
TYRO3, OR13A1, SUSD3, ZNF831, CEP250, CCDC88B, ZNF775, PKD1, ZGPAT, CPTP, ADGRG5, TSPYL6, CAPS, CIBAR2, HLA-E, NECAB3, ADGRL1, CLEC16A, PDE6G, TBC1D24, ARHGAP22, ALDH16A1, SMUG1, NCR3LG1, CD151,
KRT80, APBA3, SDR9C7, DIXDC1, CEL, PIGR, ATG2A, GPRC5B, AMOTL2, AMZ1, HTR4, MED9, PIK3IP1, TCF20, ZNF576, MOCS1, C1QL4, PDXP, CMBL, SFXN4, MAGEA5P, ANKRD54, FAM219B, KRT33B, FOXA1,
C16orf54, TEX19, SLC12A9, CLSTN3, DNAAF8, SRRM3, LOC100533997, KCNQ1, CCDC120, ALDH4A1, KRTAP10-10, ZNF155, PMEPA1, THY1, STK11, NDOR1, TNRC6C, IL18R1, DDR1, GPX3, MICOS13, SLC6A7, KCTD10, RNF40, PGPEP1,
PNMA3, KNDC1, NANOS3, KLHDC7A, ZNF581, FAM174C, TLX1, MTG1, P2RY11, SMCO4, INPP5E, BCKDK, MYCL, GUCD1, SUSD2, PPAN-P2RY11, NADSYN1, MBOAT7, PTBP1, PLSCR3, MFSD12, TP53INP2, NPRL3, AUTS2, CFAP410,
ZNF213, CALHM3, STC1, LDAH, GPKOW, SESN2, ACADS, U2AF2, OPN1MW, ATOH8, RPUSD1, INKA2, MSRA, ITPR2, HDAC10, SLC25A47, ID1, BORCS8, ARC, SND1, PLEKHF1, INPP5D, WHRN, MROH6, RBM4,
MYH14, LRTM2, MIOX, ABHD14B, RHOBTB3, TMEM184A, SNAP47, PADI2, MIGA2, KLHL30, CELSR1, PNMA5, ARHGEF4, RRP7A, TMEM25, CELF5, SDF4, KCNIP3, CHST8, UNC13B, LASP1, AIF1L, UNC13A, TSPYL5, TSPAN18,
DES, EFCAB13, TTYH3, TSPEAR, MYO1D, ADGRD1, PHF21A, CSNK1D, RGS6, CDK10, LDLRAP1, TMEM179, KAZN, LRP3, ADGRF4, CABP7, KCNK6, UBE3B, AGPAT5, DNAJB12, NPTXR, LOC253044, FHDC1, HUNK, POP4,
HEMK2, CAMKK2, PTCH1, PANK3, CRTC3, KLF6, RS1, SSH1, MADCAM1, LOXL4, ACVR1C, ADORA1, TRAPPC4, CACNA1C, SNX1, B3GNT7, FAM219A, KIAA0319, EHD1, ESPN, ALS2CL, PATE4, FBLN5, STUM, APOBEC3F,
CCR1, CDC42SE1, TRAF7, ZAR1L, SLC25A30, CAPN15, POLR1A, TMED10, KRTAP12-3, ANK1, TATDN2, FASN, APC2

Link: http://www.targetscan.org/cgi-bin/targetscan/vert_70/targetscan.cgi?mirg=hsa-miR-615-5p
